peptidoglycan biosynthetic process
Dictyostelium discoideum, Gene Ontology annotations

The chemical reactions and pathways resulting in the formation of peptidoglycans, any of a class of glycoconjugates found in bacterial cell walls and consisting of long glycan strands of alternating residues of beta-(1,4) linked N-acetylglucosamine and N-acetylmuramic acid, cross-linked by short peptides.

Identifier: GO:0009252
Synonyms: murein biosynthesis; murein biosynthetic process; peptidoglycan anabolism; peptidoglycan biosynthesis; peptidoglycan formation; peptidoglycan synthesis
Parent terms: is a peptidoglycan metabolic process; is a glycosaminoglycan biosynthetic process; is a cell wall macromolecule biosynthetic process; part of peptidoglycan-based cell wall biogenesis
Aspect: biological process
Evidence codes: IEA electronic annotation

Genes annotated directly (1):
- DDB_G0279747 (hypothetical protein): involved in, IEA
